Disease: Scheie syndrome
Species: Mus musculus
Database: Alliance of Genome Resources disease annotations
Description: A mucopolysaccharidosis characterized by corneal clouding, facial dysmorphism and normal lifespan.
Identifier: DOID:0060222
Synonyms: MPS1-S; MPS5; MPS V; mucopolysaccharidosis 5; mucopolysaccharidosis I S; mucopolysaccharidosis Is
Parent terms: is a mucopolysaccharidosis I; is a syndrome
Evidence codes: IEA electronic annotation

Associated genes (1):
- Idua (iduronidase, alpha-L): implicated via orthology, IEA based on IDUA (Hsa)
